microRNA set: MPHOSPH9
Species: Homo sapiens
Database: miEAA, miRTarBase mature

microRNAs (17):
- hsa-miR-519e-5p
- hsa-miR-5695
- hsa-miR-6868-5p
- hsa-miR-3126-3p
- hsa-miR-5088-5p
- hsa-miR-340-5p
- hsa-miR-130b-3p
- hsa-miR-519d-5p
- hsa-miR-3128
- hsa-miR-19b-3p
- hsa-miR-4799-3p
- hsa-miR-564
- hsa-miR-4720-5p
- hsa-miR-124-3p
- hsa-miR-5588-5p
- hsa-miR-15b-5p
- hsa-miR-515-5p
